Organism: Canis lupus familiaris
Source: Gene Ontology annotations
Aspect: cellular component
Evidence codes: IBA biological aspect of ancestor; IEA electronic annotation

Genes annotated directly (5):
- COG1 (component of oligomeric golgi complex 1): part of, IEA
- COG3 (component of oligomeric golgi complex 3): part of, IBA; IEA
- TMEM115 (transmembrane protein 115): colocalizes with, IEA
- COG4 (component of oligomeric golgi complex 4): part of, IBA; IEA
- COG2 (component of oligomeric golgi complex 2): part of, IBA; IEA

Genes annotated directly: part of, IEA; IBA (4):
COG5, COG6, COG7, COG8

GO term: COG complex
A multisubunit tethering complex of the CATCHR family (complexes associated with tethering containing helical rods) that has a role in tethering vesicles to the Golgi prior to fusion. Composed of 8 subunits COG1-8.
Identifier: GO:0017119
Synonyms: conserved oligomeric Golgi complex; Golgi transport complex
Parent terms: is a vesicle tethering complex; part of Golgi apparatus
